# para-aminobenzoyl-glutamate hydrolase activity

Organism: Bos taurus
Source: Gene Ontology annotations
Aspect: molecular function
Evidence codes: IBA biological aspect of ancestor

Catalysis of the reaction: para-aminobenzoyl-glutamate + H2O = para-aminobenzoate + L-glutamate.

Shown not to apply (1):
- PM20D2 (peptidase M20 domain containing 2): enables, IBA

Identifier: GO:0071713
Parent terms: is a hydrolase activity, acting on carbon-nitrogen (but not peptide) bonds, in linear amides
